# phospholipid transport (GO:0015914)

Organism: Mus musculus
Source: miEAA, GO Annotations indirect mature

microRNAs (78):
mmu-miR-709, mmu-miR-363-5p, mmu-miR-466b-3p, mmu-miR-410-3p, mmu-miR-466e-3p, mmu-miR-1b-5p, mmu-miR-181b-5p, mmu-miR-491-5p, mmu-miR-3108-5p, mmu-miR-149-5p, mmu-miR-703, mmu-miR-665-3p, mmu-miR-1195, mmu-miR-139-5p, mmu-miR-5135, mmu-miR-5129-5p, mmu-miR-33-3p, mmu-miR-669f-3p, mmu-miR-466l-5p, mmu-miR-7b-5p, mmu-miR-298-5p, mmu-miR-17-5p, mmu-miR-467g, mmu-miR-671-5p, mmu-miR-324-3p,
mmu-miR-1941-5p, mmu-miR-466d-3p, mmu-miR-466c-3p, mmu-miR-758-3p, mmu-miR-369-3p, mmu-miR-299a-3p, mmu-miR-770-3p, mmu-miR-466f-3p, mmu-miR-466m-3p, mmu-miR-694, mmu-miR-1912-3p, mmu-miR-26a-5p, mmu-miR-1194, mmu-miR-3090-3p, mmu-miR-344e-3p, mmu-miR-466i-5p, mmu-miR-3089-5p, mmu-miR-466a-3p, mmu-miR-124-3p, mmu-miR-466k, mmu-miR-466o-3p, mmu-miR-344d-3p, mmu-miR-30e-5p, mmu-miR-669m-3p, mmu-miR-223-3p,
mmu-miR-5098, mmu-miR-181a-5p, mmu-miR-34b-5p, mmu-miR-466d-5p, mmu-miR-876-5p, mmu-miR-340-5p, mmu-miR-669b-5p, mmu-miR-466p-3p, mmu-miR-301b-3p, mmu-miR-297b-3p, mmu-miR-1199-5p, mmu-miR-374b-5p, mmu-miR-10b-5p, mmu-miR-10a-5p, mmu-miR-33-5p, mmu-miR-339-5p, mmu-miR-129-5p, mmu-miR-136-5p, mmu-miR-15a-5p, mmu-miR-381-3p, mmu-miR-425-5p, mmu-miR-144-3p, mmu-miR-539-3p, mmu-miR-9-5p, mmu-miR-706,
mmu-miR-467f, mmu-miR-19b-3p, mmu-miR-345-3p
